Gene list: PMC7966997 SF2
Species: Homo sapiens
Database: Enrichr library PFOCR Pathways 2023
Study: PMC7966997
Set type: genes read from a pathway figure of a published paper
Resource: https://pfocr.wikipathways.org/

Genes (12):
- MAP2K4 (mitogen-activated protein kinase kinase 4)
- GRB2 (growth factor receptor bound protein 2)
- SHC1 (SHC adaptor protein 1)
- MAPK8 (mitogen-activated protein kinase 8)
- PIK3CA (phosphatidylinositol-4,5-bisphosphate 3-kinase catalytic subunit alpha)
- EGF (epidermal growth factor)
- PRKCA (protein kinase C alpha)
- EGFR (epidermal growth factor receptor)
- PRKCB (protein kinase C beta)
- MAK (male germ cell associated kinase)
- STAT3 (signal transducer and activator of transcription 3)
- HRAS (HRas proto-oncogene, GTPase)
